EBF1 (EBF transcription factor 1)
Homo sapiens, DoRothEA

Confidence scale: A (highest, curated) to E (lowest, predicted from motifs or co-expression)

Confidence C, positive mode of regulation (75):
- THEMIS2 (thymocyte selection associated family member 2)
- PTPRS (protein tyrosine phosphatase receptor type S)
- TBC1D2B (TBC1 domain family member 2B)
- TNFRSF8 (TNF receptor superfamily member 8)
- CORO2B (coronin 2B)
- CLMN (calmin)
- ELMO1 (engulfment and cell motility 1)
- IQSEC1 (IQ motif and Sec7 domain ArfGEF 1)
- ADAP1 (ArfGAP with dual PH domains 1)
- STARD13 (StAR related lipid transfer domain containing 13)
- SEMA4B (semaphorin 4B)
- ANK1 (ankyrin 1)
- KSR1 (kinase suppressor of ras 1)
- PRKCD (protein kinase C delta)
- ST3GAL5 (ST3 beta-galactoside alpha-2,3-sialyltransferase 5)
- RASA3 (RAS p21 protein activator 3)
- LPP (LIM domain containing preferred translocation partner in lipoma)
- RIN3 (Ras and Rab interactor 3)
- ANKRD44 (ankyrin repeat domain 44)
- ARHGEF17 (Rho guanine nucleotide exchange factor 17)
- PPFIBP2 (PPFIB scaffold protein 2)
- LRCH1 (leucine rich repeats and calponin homology domain containing 1)
- FCHSD2 (FCH and double SH3 domains 2)
- PKIG (cAMP-dependent protein kinase inhibitor gamma)
- RALGDS (ral guanine nucleotide dissociation stimulator)
- TCF3 (transcription factor 3)
- TACC1 (transforming acidic coiled-coil containing protein 1)
- INSR (insulin receptor)
- BRF1 (BRF1 general transcription factor IIIB subunit)
- ITPR1 (inositol 1,4,5-trisphosphate receptor type 1)
- PALM2AKAP2 (PALM2 and AKAP2 fusion)
- PAG1 (phosphoprotein membrane anchor with glycosphingolipid microdomains 1)
- UTRN (utrophin)
- NAV2 (neuron navigator 2)
- DENND3 (DENN domain containing 3)
- EEPD1 (endonuclease/exonuclease/phosphatase family domain containing 1)
- FYN (FYN proto-oncogene, Src family tyrosine kinase)
- DENND2B (DENN domain containing 2B)
- PRKAG2 (protein kinase AMP-activated non-catalytic subunit gamma 2)
- WNT5B (Wnt family member 5B)
- IL16 (interleukin 16)
- GRK5 (G protein-coupled receptor kinase 5)
- FLI1 (Fli-1 proto-oncogene, ETS transcription factor)
- RFTN1 (raftlin, lipid raft linker 1)
- ARHGEF2 (Rho/Rac guanine nucleotide exchange factor 2)
- SLC8A1 (solute carrier family 8 member A1)
- PREX1 (phosphatidylinositol-3,4,5-trisphosphate dependent Rac exchange factor 1)
- TCF4 (transcription factor 4)
- LAMC1 (laminin subunit gamma 1)
- RBM20 (RNA binding motif protein 20)
- SPOCK1 (SPARC (osteonectin), cwcv and kazal like domains proteoglycan 1)
- FLNB (filamin B)
- ACKR3 (atypical chemokine receptor 3)
- CMIP (c-Maf inducing protein)
- SMAD7 (SMAD family member 7)
- PACSIN2 (protein kinase C and casein kinase substrate in neurons 2)
- UST (uronyl 2-sulfotransferase)
- DPYSL2 (dihydropyrimidinase like 2)
- RBM47 (RNA binding motif protein 47)
- INPP4A (inositol polyphosphate-4-phosphatase type I A)
- EEIG1 (estrogen-induced osteoclastogenesis regulator 1)
- CCDC33 (coiled-coil domain containing 33)
- PMEPA1 (prostate transmembrane protein, androgen induced 1)
- CDH23 (cadherin related 23)
- PLCL2 (phospholipase C like 2)
- PLD1 (phospholipase D1)
- NCALD (neurocalcin delta)
- RGS6 (regulator of G protein signaling 6)
- SPTBN1 (spectrin beta, non-erythrocytic 1)
- EHD1 (EH domain containing 1)
- CUX1 (cut like homeobox 1)
- BCL2 (BCL2 apoptosis regulator)
- PIP4K2A (phosphatidylinositol-5-phosphate 4-kinase type 2 alpha)
- ARID5B (AT-rich interaction domain 5B)
- NOL4L (nucleolar protein 4 like)
